Compound: Pranlukast
Species: Homo sapiens
Database: DSigDB
Evidence: text mining of abstracts

Genes named with it (2):
- CYSLTR1 (cysteinyl leukotriene receptor 1): PMID 20433311, 23085741, 24269024, 24269024, 22982445, 23394502
- ALOX5 (arachidonate 5-lipoxygenase): PMID 20042530, 20042530, 23085741, 21429049, 21429049, 21283018
